GO term: spliceosomal complex disassembly
Species: Sus scrofa
Database: Gene Ontology annotations
Description: Disassembly of a spliceosomal complex with the ATP-dependent release of the product RNAs, one of which is composed of the joined exons. In cis splicing, the other product is the excised sequence, often a single intron, in a lariat structure.
Identifier: GO:0000390
Synonyms: spliceosome complex disassembly
Parent terms: is a protein-RNA complex disassembly; part of mRNA splicing, via spliceosome
Aspect: biological process
Evidence codes: IBA biological aspect of ancestor; IEA electronic annotation; ISS sequence or structural similarity

Genes annotated directly (2):
- DNAJC17 (DnaJ heat shock protein family (Hsp40) member C17): involved in, IBA
- TFIP11 (tuftelin interacting protein 11): involved in, IEA; ISS; IBA
